amino acid salvage
Escherichia coli K-12, Gene Ontology annotations

Any process which produces an amino acid from derivatives of it, without de novo synthesis.

Identifier: GO:0043102
Parent terms: is a amino acid biosynthetic process; is a metabolic compound salvage
Child terms with annotated genes: L-methionine salvage (2)
Aspect: biological process
Evidence codes: IMP mutant phenotype

Genes annotated directly (1):
- ggt (glutathione hydrolase proenzyme): acts upstream of or within, IMP PMID:8104180

Further genes annotated to more specific terms (2):
metE, metH
